Organism: Homo sapiens
Source: Harmonizome dataset Reactome Pathways 2024
Set type: pathway
Association: protein-pathway associations from curated pathways
Measurement: association by literature curation

Genes (20):
- SHC3 (SHC adaptor protein 3)
- NTRK1 (neurotrophic receptor tyrosine kinase 1)
- MAPKAPK3 (MAPK activated protein kinase 3)
- NGF (nerve growth factor)
- MAPK11 (mitogen-activated protein kinase 11)
- RALGDS (ral guanine nucleotide dissociation stimulator)
- MAPKAPK2 (MAPK activated protein kinase 2)
- MAPK13 (mitogen-activated protein kinase 13)
- HRAS (HRas proto-oncogene, GTPase)
- SHC2 (SHC adaptor protein 2)
- RALA (RAS like proto-oncogene A)
- MAPK12 (mitogen-activated protein kinase 12)
- SHC1 (SHC adaptor protein 1)
- SOS1 (SOS Ras/Rac guanine nucleotide exchange factor 1)
- MAPK14 (mitogen-activated protein kinase 14)
- SRC (SRC proto-oncogene, non-receptor tyrosine kinase)
- GRB2 (growth factor receptor bound protein 2)
- NRAS (NRAS proto-oncogene, GTPase)
- KRAS (KRas proto-oncogene, GTPase)
- RALB (RAS like proto-oncogene B)

Gene list: Signalling to RAS
Link: https://reactome.org/PathwayBrowser/#/R-HSA-167044
